# PDX1 (pancreatic and duodenal homeobox 1)

Organism: Homo sapiens
Source: ChEA3 tissue library, all tissues
Content: genes co-expressed with the factor in samples of this tissue

Co-expressed genes (300):
ERO1B, PCSK1, MAFA, INS, ABCC8, SLC30A8, HADH, CASR, ACVR1C, IAPP, PFKFB2, INS-IGF2, TMED6, G6PC2, NKX6-3, GCK, SCGN, ADCYAP1, PTPRN, GAD2, PLCXD3, CPE, SCG3, ASF1B, FXYD2,
NKX6-1, CHGA, GNAS, GLP1R, KCNK16, SHISAL2B, VWA5B2, SYT13, INSM1, PALS2, SSTR3, ENTPD3, CIROZ, SYT7, NEUROD1, SCG5, EDN3, UCN3, QPCT, WSCD2, ERICH5, BMP5, WNT4, CDH22, NKX2-2,
HEPACAM2, USP2, EDARADD, NPTX2, TSPYL1, RIMBP2, CHGB, CDC50B, CADPS, RAP1GAP2, PTPRN2, MNX1, DEUP1, SLC7A8, PCSK2, TPD52, TMEM59, TBC1D24, ENPP5, MAFB, SSR4, SLC16A12, SLC2A13, PLAGL1, SLC29A4,
SYT14, FAM222A, SEC11C, MXRA7, HABP2, SAR1B, SLC25A34, ONECUT3, CFTR, RBP4, ZDHHC2, RCAN3, TMEM179, FAM76A, FNIP1, DYNLT3, PARM1, RAB3B, TTC22, GCNT4, KCNK3, ELAPOR1, SLC7A2, TMEM37, CABP7,
CYP2U1, GLRA1, ST8SIA3, CFC1, PAPSS2, FOXA2, CHST9, TMOD1, SAMD12, MYO3A, SVIP, STRN3, SUSD4, SAMD11, RRAGD, RIN2, SYNGR4, TOM1L1, MTUS2, PTEN, PRELID3B, HMGCLL1, PCSK1N, SIM1, MOB1B,
FFAR1, TTC39A, GLIS3, MEIS2, SEC22B, ATP2A3, MLXIPL, IGIP, ISL1, IGF2, RPH3AL, CADM1, CAPN13, ANO5, RP11-407N17.3, NR0B1, DNAJC3, KCNJ11, VLDLR, SAMD5, WFS1, ERLN, PTPN20, RFX6, FXYD6-FXYD2,
CNTN1, FOXP4, FFAR4, LMBRD1, RAB33B, KCNMB2, NEURL1, ACLY, NOL4, PGRMC2, TVP23B, GCGR, CFC1B, MRLN, ABCA5, TMEM33, STX1A, CSNK1A1, CBX6, SUSD6, ANXA7, CYP4V2, PCMTD1, RAPH1, CCDC186,
SCGB2A1, UNC80, CNTN4, UBE2D4, TMEM200A, RASA4, RASA4B, ENPP2, KRT222, SST, RP11-385J1.3, FAM174B, SGPP2, TUSC3, BTBD3, ANXA4, PTPN3, MT1F, PAM, ANKRD40, GCH1, DSP, DPP6, HNF1B, ACAT1,
STX19, ZBED3, TMEM196, LIN7C, DNAJC12, PIPOX, RNF186, SCG2, RAB21, PPM1H, PEMT, TMED4, MGAT4A, MAB21L4, CHP1, LIMCH1, FAM167A, RP11-40A7.2, SFRP5, CCDC110, RASGRF1, TMEM150C, GAS2, ALCAM, KCNMA1,
ASB9, SLC4A10, EFR3A, RNF128, SDHCP4, ZNF763, TRIQK, IL20RA, RNF6, ZBTB8OSP1, PCBD1, PER3, SURF4, EXPH5, ISX, TMEM63C, MIER1, ARFGEF3, PLEKHA1, PLEKHA6, GPR142, PALM2AKAP2, RAB3GAP1, PPL, TXLNA,
RAI2, C1QL1, PPP1R36, RGPD6, SSR1, PPP1CB, ZMYND12, CD99, CRYBA2, RIPPLY2, TMEM61, CDC42BPA, USH1C, ZNF252P, ANKH, PHKG1, SLC25A53, PLCB4, C22orf42, HOOK1, FNDC3A, ST18, CACNA2D1, PDE8B, SRPRB,
TSPYL5, CPQ, ANKRD34C, SMIM22, CDCP1, CERS6, TCN1, RAB22A, SLC35G2, MTMR7, TSPAN2, ADRA2A, GDA, OPRD1, MAP3K2, GIPR, MRAP2, ROBO2, A1CF, RGL3, DNAJB9, GNG4, TSHZ1, MAN1A1, ATP6V1A
